mitotic G2 cell size control checkpoint signaling
Candida dubliniensis CD36, Gene Ontology annotations

A signal transduction process that contributes to a cell size control checkpoint prior to the G2/M transition of mitosis.

Identifier: GO:0031569
Synonyms: G2 cell size control checkpoint; G2/M transition size control checkpoint; mitotic cell cycle G2/M transition size control checkpoint
Parent terms: is a negative regulation of G2/M transition of mitotic cell cycle; is a mitotic cell size control checkpoint signaling
Aspect: biological process
Evidence codes: IEA electronic annotation

Genes annotated directly (1):
- GIN4 (protein kinase): acts upstream of or within, IEA
